Mumps virus strain L-Zagreb: curated Gene Ontology annotations
Source: UniProt-GOA
Evidence codes: ISS sequence or structural similarity

host cell cytoplasm (cellular component, GO:0030430)
- N (Nucleoprotein): located in, ISS

host cell plasma membrane (cellular component, GO:0020002)
- HN (Hemagglutinin-neuraminidase): located in, ISS

GTPase activity (molecular function, GO:0003924)
- L (RNA-directed RNA polymerase L): enables, ISS

exo-alpha-sialidase activity (molecular function, GO:0004308)
- HN: enables, ISS
